Organism: Mus musculus
Source: Alliance of Genome Resources curated wild-type expression
Aspect: anatomical structure

Genes expressed here (1):
- Nefm (neurofilament, medium polypeptide): (TS21, immunohistochemistry) PMID:11180954; (TS21, immunohistochemistry) PMID:20573699; 2 more

Further genes annotated to more specific terms (1):
Pvalb

Structure: tibial nerve
Identifier: EMAPA:36512
Parent terms: is a peripheral nerve
Child terms with annotated genes: nerve to soleus (1)
